Organism: Homo sapiens
Source: Harmonizome dataset Kinase Library Serine Threonine Kinome Atlas
Set type: kinase
Association: substrate-kinase associations from high-thorughput phosphoproteomics data
Measurement: protein phosphorylation by PSPA

Genes (100):
- TTN (titin)
- ENAH (ENAH actin regulator)
- ABCC4 (ATP binding cassette subfamily C member 4 (PEL blood group))
- MBNL1 (muscleblind like splicing regulator 1)
- MBNL2 (muscleblind like splicing regulator 2)
- TAOK1 (TAO kinase 1)
- TAOK2 (TAO kinase 2)
- ARHGDIA (Rho GDP dissociation inhibitor alpha)
- MICAL1 (microtubule associated monooxygenase, calponin and LIM domain containing 1)
- LRBA (LPS responsive beige-like anchor protein)
- RDX (radixin)
- JUNB (JunB proto-oncogene, AP-1 transcription factor subunit)
- PGAM2 (phosphoglycerate mutase 2)
- EHD1 (EH domain containing 1)
- LRCH2 (leucine rich repeats and calponin homology domain containing 2)
- REPS1 (RALBP1 associated Eps domain containing 1)
- NF2 (NF2, moesin-ezrin-radixin like (MERLIN) tumor suppressor)
- UTP15 (UTP15 small subunit processome component)
- LIMA1 (LIM domain and actin binding 1)
- TNKS (tankyrase)
- C11orf52 (chromosome 11 open reading frame 52)
- QKI (QKI, KH domain containing RNA binding)
- EHD4 (EH domain containing 4)
- EHD2 (EH domain containing 2)
- BCL9L (BCL9 like)
- ERBIN (erbb2 interacting protein)
- STON1-GTF2A1L (STON1-GTF2A1L readthrough)
- ZNF687 (zinc finger protein 687)
- TTC7A (tetratricopeptide repeat domain 7A)
- CARMIL1 (capping protein regulator and myosin 1 linker 1)
- FRMD4B (FERM domain containing 4B)
- SCAMP4 (secretory carrier membrane protein 4)
- VDAC2 (voltage dependent anion channel 2)
- MYH2 (myosin heavy chain 2)
- MYH1 (myosin heavy chain 1)
- DIP2B (DIP2 acetate--CoA ligase B (putative))
- ARHGAP17 (Rho GTPase activating protein 17)
- SASH1 (SAM and SH3 domain containing 1)
- PABPC1 (poly(A) binding protein cytoplasmic 1)
- PIK3CG (phosphatidylinositol-4,5-bisphosphate 3-kinase catalytic subunit gamma)
- FYB1 (FYN binding protein 1)
- FCGR2A (Fc gamma receptor IIa)
- SYK (spleen associated tyrosine kinase)
- PLEKHA5 (pleckstrin homology domain containing A5)
- MYH13 (myosin heavy chain 13)
- ATAD2B (ATPase family AAA domain containing 2B)
- MOB3A (MOB kinase activator 3A)
- BDP1 (BDP1 general transcription factor IIIB subunit)
- STK26 (serine/threonine kinase 26)
- CAPN1 (calpain 1)
- EVI2A (ecotropic viral integration site 2A)
- DENND1A (DENN domain containing 1A)
- DST (dystonin)
- RPL4 (ribosomal protein L4)
- MCTS1 (MCTS1 re-initiation and release factor)
- SV2B (synaptic vesicle glycoprotein 2B)
- RFX7 (regulatory factor X7)
- LMNA (lamin A/C)
- AURKB (aurora kinase B)
- BANK1 (B cell scaffold protein with ankyrin repeats 1)
- CLK3 (CDC like kinase 3)
- RICTOR (RPTOR independent companion of MTOR complex 2)
- CDCA3 (cell division cycle associated 3)
- STRA6 (signaling receptor and transporter of retinol STRA6)
- EPB41L2 (erythrocyte membrane protein band 4.1 like 2)
- GSDME (gasdermin E)
- UFD1 (ubiquitin recognition factor in ER associated degradation 1)
- SAMSN1 (SAM domain, SH3 domain and nuclear localization signals 1)
- ADCY2 (adenylate cyclase 2)
- XRCC1 (X-ray repair cross complementing 1)
- RASA1 (RAS p21 protein activator 1)
- EZR (ezrin)
- LSM6 (LSM6 homolog, U6 small nuclear RNA and mRNA degradation associated)
- FRYL (FRY like transcription coactivator)
- PDCD6 (programmed cell death 6)
- ARFGEF2 (ARF guanine nucleotide exchange factor 2)
- CDK12 (cyclin dependent kinase 12)
- SPEN (spen family transcriptional repressor)
- NES (nestin)
- TJP1 (tight junction protein 1)
- PYM1 (PYM1 exon junction complex associated factor)
- SLC2A13 (solute carrier family 2 member 13)
- EPS8 (EGFR pathway substrate 8, signaling adaptor)
- ALYREF (Aly/REF export factor)
- CCDC85C (coiled-coil domain containing 85C)
- PGAM1 (phosphoglycerate mutase 1)
- ZFYVE26 (zinc finger FYVE-type containing 26)
- RAPH1 (Ras association (RalGDS/AF-6) and pleckstrin homology domains 1)
- ATG4B (autophagy related 4B cysteine peptidase)
- IL1RAP (interleukin 1 receptor accessory protein)
- TSN (translin)
- JUP (junction plakoglobin)
- CGN (cingulin)
- TGM1 (transglutaminase 1)
- GIT2 (GIT ArfGAP 2)
- DGKG (diacylglycerol kinase gamma)
- ANK3 (ankyrin 3)
- RASIP1 (Ras interacting protein 1)
- GOPC (golgi associated PDZ and coiled-coil motif containing)
- MSN (moesin)

Gene set: YSK4
mitogen-activated protein kinase kinase kinase 19 (NCBI Entrez Gene Database, 80122)
